# GOBP_REGULATION_OF_TISSUE_REMODELING

Organism: Mus musculus
Source: MSigDB 2026.2.Mm, GO biological process

regulation of tissue remodeling

Members (91):
- Abi3bp (ABI family member 3 binding protein)
- Abr (active BCR-related gene)
- Adam8 (a disintegrin and metallopeptidase domain 8)
- Ager (advanced glycosylation end product-specific receptor)
- Agt (angiotensinogen)
- Ahsg (alpha-2-HS-glycoprotein)
- Arap1 (ArfGAP with RhoGAP domain, ankyrin repeat and PH domain 1)
- Bcr (BCR activator of RhoGEF and GTPase)
- Calca (calcitonin/calcitonin-related polypeptide, alpha)
- Car2
- Cartpt (CART prepropeptide)
- Cd24a (CD24a antigen)
- Cd38 (CD38 antigen)
- Ceacam1 (CEA cell adhesion molecule 1)
- Cldn18 (claudin 18)
- Csf1r (colony stimulating factor 1 receptor)
- Csk (c-src tyrosine kinase)
- Cst3 (cystatin C)
- Cyp19a1 (cytochrome P450, family 19, subfamily a, polypeptide 1)
- Dcstamp (dendrocyte expressed seven transmembrane protein)
- Ddr2 (discoidin domain receptor family, member 2)
- Def8 (differentially expressed in FDCP 8)
- Dlk1 (delta like non-canonical Notch ligand 1)
- Dusp18 (dual specificity phosphatase 18)
- Egfr (epidermal growth factor receptor)
- Fcgr4 (Fc receptor, IgG, low affinity IV)
- Fgfr3 (fibroblast growth factor receptor 3)
- Flt4 (FMS-like tyrosine kinase 4)
- Fshb (follicle stimulating hormone beta)
- Fshr (follicle stimulating hormone receptor)
- Gata4 (GATA binding protein 4)
- Gja1 (gap junction protein, alpha 1)
- Gm28040
- Gpnmb (glycoprotein (transmembrane) nmb)
- Gpr137 (G protein-coupled receptor 137)
- Gpr137b (G protein-coupled receptor 137B)
- Grem1 (gremlin 1, DAN family BMP antagonist)
- Hamp (hepcidin antimicrobial peptide)
- Hand2 (heart and neural crest derivatives expressed 2)
- Hrg (histidine-rich glycoprotein)
- Iapp (islet amyloid polypeptide)
- Idua (iduronidase, alpha-L)
- Il18 (interleukin 18)
- Il20ra (interleukin 20 receptor, alpha)
- Il6 (interleukin 6)
- Inpp4b (inositol polyphosphate-4-phosphatase, type II)
- Inpp5d (inositol polyphosphate-5-phosphatase D)
- Itgav (integrin alpha V)
- Itgb1 (integrin beta 1 (fibronectin receptor beta))
- Itgb3 (integrin beta 3)
- Kiss1r (KISS1 receptor)
- Klf6 (Kruppel-like transcription factor 6)
- Lep (leptin)
- Lepr (leptin receptor)
- Lrp1 (low density lipoprotein receptor-related protein 1)
- Lrp6 (low density lipoprotein receptor-related protein 6)
- Ltbp3 (latent transforming growth factor beta binding protein 3)
- Mc4r (melanocortin 4 receptor)
- Mdk (midkine)
- Nf1 (neurofibromin 1)
- Oscar (osteoclast associated receptor)
- P2rx7 (purinergic receptor P2X, ligand-gated ion channel, 7)
- Pdk4 (pyruvate dehydrogenase kinase, isoenzyme 4)
- Plekhm1 (pleckstrin homology and RUN domain containing M1)
- Pparg (peroxisome proliferator activated receptor gamma)
- Ppp3ca (protein phosphatase 3, catalytic subunit, alpha isoform)
- Prkca (protein kinase C, alpha)
- Ptger4 (prostaglandin E receptor 4 (subtype EP4))
- Rock1 (Rho-associated coiled-coil containing protein kinase 1)
- Rock2 (Rho-associated coiled-coil containing protein kinase 2)
- Rufy4 (RUN and FYVE domain containing 4)
- S1pr1 (sphingosine-1-phosphate receptor 1)
- Sfrp1 (secreted frizzled-related protein 1)
- Siglec15 (sialic acid binding Ig-like lectin 15)
- Slc4a2 (solute carrier family 4 (anion exchanger), member 2)
- Spp1 (secreted phosphoprotein 1)
- Src (src proto-oncogene, non-receptor tyrosine kinase)
- Suco (SUN domain containing ossification factor)
- Syk (spleen tyrosine kinase)
- Syt7 (synaptotagmin VII)
- Thbs4 (thrombospondin 4)
- Tmbim1 (transmembrane BAX inhibitor motif containing 1)
- Tmem119 (transmembrane protein 119)
- Tmem64 (transmembrane protein 64)
- Tnfrsf11a (tumor necrosis factor receptor superfamily, member 11a, NFKB activator)
- Tnfrsf11b (tumor necrosis factor receptor superfamily, member 11b (osteoprotegerin))
- Tnfsf11 (tumor necrosis factor (ligand) superfamily, member 11)
- Trp53 (transformation related protein 53)
- Ubash3b (ubiquitin associated and SH3 domain containing, B)
- Vegfa (vascular endothelial growth factor A)
- Ypel4 (yippee like 4)

Exact source: GO:0034103
